retinal cone dystrophy 4
Caenorhabditis elegans, Alliance of Genome Resources disease annotations

A cone dystrophy that has material basis in homozygous mutation in the CACNA2D4 gene on chromosome 12p13.

Identifier: DOID:0081023
Synonyms: CACNA2D4-RELATED CONDITION; CACNA2D4-RELATED DISORDERS; CACNA2D4-RELATED RETINOPATHY; RCD4
Parent terms: is a cone dystrophy; is a retinitis pigmentosa
Evidence codes: IEA electronic annotation

Associated genes (1):
- unc-36 (Voltage-dependent calcium channel unc-36): implicated via orthology, IEA based on CACNA2D4 (Hsa)
